Organism: Saccharomyces cerevisiae S288C
Source: Alliance of Genome Resources disease annotations
Evidence codes: IEA electronic annotation

Associated genes (3):
- CTT1 (catalase T): implicated via orthology, IEA based on CAT (Hsa)
- FUN30 (DNA-dependent ATPase FUN30): implicated via orthology, IEA based on SMARCAD1 (Hsa)
- CTA1 (catalase A): implicated via orthology, IEA based on CAT (Hsa)

Further genes annotated to more specific terms (32):
- APS1 (Aps1p)
- GNA1 (glucosamine 6-phosphate N-acetyltransferase)
- CLD1 (carboxylic ester hydrolase)
- HFD1 (hexadecenal dehydrogenase)
- AQY1 (Aqy1p)
- ERG24 (delta(14)-sterol reductase)
- SEC9 (Sec9p)
- SER33 (phosphoglycerate dehydrogenase SER33)
- RAD3 (TFIIH/NER complex ATP-dependent 5'-3' DNA helicase subunit RAD3)
- ICT1 (lysophosphatidic acid acyltransferase ICT1)
- TGL1 (sterol esterase)
- SER3 (phosphoglycerate dehydrogenase SER3)
- YVC1 (Yvc1p)
- GPI12 (N-acetylglucosaminylphosphatidylinositol deacetylase)
- ECM18 (alpha/beta hydrolase family protein)
- MVD1 (diphosphomevalonate decarboxylase MVD1)
- FAA1 (long-chain fatty acid-CoA ligase FAA1)
- ELO3 (fatty acid elongase ELO3)
- FAA4 (long-chain fatty acid-CoA ligase FAA4)
- LTV1 (ribosome biogenesis protein LTV1)
- TSC10 (3-dehydrosphinganine reductase)
- ERG26 (sterol-4-alpha-carboxylate 3-dehydrogenase (decarboxylating))
- FAT1 (long-chain fatty acid transporter FAT1)
- LAG1 (sphingosine N-acyltransferase LAG1)
- ERG20 (bifunctional (2E,6E)-farnesyl diphosphate synthase/dimethylallyltranstransferase)
- SPT14 (phosphatidylinositol N-acetylglucosaminyltransferase SPT14)
- LAC1 (sphingosine N-acyltransferase LAC1)
- ERG5 (C-22 sterol desaturase)
- AYR1 (acylglycerone-phosphate reductase)
- ERG12 (mevalonate kinase)
- DIT2 (putative cytochrome P450)
- SPO20 (Spo20p)

Disease: keratosis
A skin disease characterized_by growth of keratin on the skin or mucous membranes.
Identifier: DOID:161
Synonyms: Keratoderma Blennorrhagicum; Keratoma; Keratomas; Keratoses; Keratosis Blennorrhagica
Parent terms: is a skin disease
Child terms with annotated genes: erythrokeratodermia variabilis (2); ichthyosis (21); keratosis follicularis (1); palmoplantar keratosis (5); porokeratosis (3); actinic keratosis (1)
